Organism: Bos taurus
Source: Gene Ontology annotations
Aspect: biological process
Evidence codes: IEA electronic annotation

Genes annotated directly (1):
- NOG (noggin): involved in, IEA

Further genes annotated to more specific terms (2):
- NR1D1 (nuclear receptor subfamily 1 group D member 1)
- LDLR (low density lipoprotein receptor)

GO term: negative regulation of astrocyte differentiation
Any process that stops, prevents, or reduces the frequency, rate or extent of astrocyte differentiation.
Identifier: GO:0048712
Synonyms: down regulation of astrocyte differentiation; down-regulation of astrocyte differentiation; downregulation of astrocyte differentiation
Parent terms: is a negative regulation of glial cell differentiation; is a regulation of astrocyte differentiation
Regulates: negatively regulates astrocyte differentiation
Child terms with annotated genes: negative regulation of astrocyte activation (2)
